Set: Leukoplakia
Species: Homo sapiens
Database: Enrichr library DisGeNET
Set type: genes associated with a disease
Resource: https://www.disgenet.org

Genes (60):
- ABCB6 (ATP binding cassette subfamily B member 6 (LAN blood group))
- ARHGAP24 (Rho GTPase activating protein 24)
- ATM (ATM serine/threonine kinase)
- BCL2 (BCL2 apoptosis regulator)
- BRCA1 (BRCA1 DNA repair associated)
- BSG (basigin (Ok blood group))
- CASP1 (caspase 1)
- CASP10 (caspase 10)
- CASP7 (caspase 7)
- CDKN2A (cyclin dependent kinase inhibitor 2A)
- COL4A1 (collagen type IV alpha 1 chain)
- CTTN (cortactin)
- CYP1A1 (cytochrome P450 family 1 subfamily A member 1)
- CYP2E1 (cytochrome P450 family 2 subfamily E member 1)
- DEFB4A (defensin beta 4A)
- DEFB4B (defensin beta 4B)
- DES (desmin)
- DLEC1 (DLEC1 cilia and flagella associated protein)
- EGFR (epidermal growth factor receptor)
- ERCC2 (ERCC excision repair 2, TFIIH core complex helicase subunit)
- FGF2 (fibroblast growth factor 2)
- FGFR2 (fibroblast growth factor receptor 2)
- FGFR3 (fibroblast growth factor receptor 3)
- FHIT (fragile histidine triad diadenosine triphosphatase)
- GFAP (glial fibrillary acidic protein)
- GSTK1 (glutathione S-transferase kappa 1)
- GSTM1 (glutathione S-transferase mu 1)
- GSTM3 (glutathione S-transferase mu 3)
- GSTP1 (glutathione S-transferase pi 1)
- GSTT1 (glutathione S-transferase theta 1)
- HPGDS (hematopoietic prostaglandin D synthase)
- KRT13 (keratin 13)
- KRT19 (keratin 19)
- KRT4 (keratin 4)
- LAMC2 (laminin subunit gamma 2)
- LORICRIN (loricrin cornified envelope precursor protein)
- LTO1 (LTO1 maturation factor of ABCE1)
- MAK16 (MAK16 homolog)
- MCL1 (MCL1 apoptosis regulator, BCL2 family member)
- MDM2 (MDM2 proto-oncogene)
- MIR21 (microRNA 21)
- MIR31 (microRNA 31)
- MLH1 (mutL homolog 1)
- MRE11 (MRE11 double strand break repair nuclease)
- MSH2 (mutS homolog 2)
- MT-CO2 (mitochondrially encoded cytochrome c oxidase II)
- MTUS1 (microtubule associated scaffold protein 1)
- NOS2 (nitric oxide synthase 2)
- NOTCH1 (notch receptor 1)
- PNO1 (partner of NOB1 homolog)
- PRKDC (protein kinase, DNA-activated, catalytic subunit)
- PTBP1 (polypyrimidine tract binding protein 1)
- PTGS2 (prostaglandin-endoperoxide synthase 2)
- RBMS3 (RNA binding motif single stranded interacting protein 3)
- SLCO6A1 (solute carrier organic anion transporter family member 6A1)
- SRRM2 (serine/arginine repetitive matrix 2)
- TGM3 (transglutaminase 3)
- TP53 (tumor protein p53)
- TP73 (tumor protein p73)
- XRCC1 (X-ray repair cross complementing 1)
